# RAF activation

Organism: Homo sapiens
Source: miEAA, miRPathDB Reactome mature

microRNAs (26):
hsa-miR-125a-5p, hsa-miR-125b-5p, hsa-miR-1268a, hsa-miR-135a-5p, hsa-miR-143-3p, hsa-miR-145-5p, hsa-miR-181a-5p, hsa-miR-3134, hsa-miR-3138, hsa-miR-3977, hsa-miR-4662a-3p, hsa-miR-518d-5p, hsa-miR-518e-5p, hsa-miR-518f-5p, hsa-miR-519a-5p, hsa-miR-519b-5p, hsa-miR-519c-5p, hsa-miR-520c-5p, hsa-miR-520g-5p, hsa-miR-522-5p, hsa-miR-523-5p, hsa-miR-548b-3p, hsa-miR-5696, hsa-miR-579-3p, hsa-miR-6505-5p,
hsa-miR-664b-3p
